acetylcholine catabolic process
Bos taurus, Gene Ontology annotations

The chemical reactions and pathways resulting in the breakdown of acetylcholine, the acetic acid ester of the organic base choline.

Identifier: GO:0006581
Synonyms: acetylcholine breakdown; acetylcholine catabolism; acetylcholine degradation
Parent terms: is a acetylcholine metabolic process; is a catabolic process
Aspect: biological process
Evidence codes: IBA biological aspect of ancestor; IEA electronic annotation

Genes annotated directly (2):
- BCHE (butyrylcholinesterase): involved in, IBA
- ACHE (acetylcholinesterase): involved in, IBA; IEA
